Organism: Homo sapiens
Source: Harmonizome dataset GAD Gene-Disease Associations
Set type: disease
Association: gene-disease associations curated from genetic association studies
Measurement: genetic association by data aggregation from genome-wide association and other genetic association studies

Genes (20):
ADRA2A, ADRA2B, ADRB1, ADRB2, ADRB3, AGRP, APOA2, AR, CNTF, CNTFR, HTR1B, IGF2, IL6, LEP, LEPR, NPY, RETN, UCP1, UCP2, UCP3

Gene list: body mass
disease cluster belonging to disease group metabolic (Genetic Association Database)
